Organism: Homo sapiens
Source: ChEA3 tissue library, all tissues
Content: genes co-expressed with the factor in samples of this tissue

Co-expressed genes (300):
CFAP69 INTU HTN1 CCDC122 CCDC169 SPATA6L FBXO15 TIGD1 OLA1P3 ASPA AKR1B15 AP002962.1 KCNV1 LDHAL6CP FRK CLN5 WTIP AL023806.1 NXNL2 PGBD2 ACOT11 CYB5R5 RPAP2 ASB3 ZNF37A
FAM228B LHFPL5 ZNF471 HELB CCDC125 DYNAP TMEM212 ZC3H11D ZNF670-ZNF695 CCDC30 TCF23 INO80C RP11-455G16.1 NOPCHAP1 TOGARAM2 APOL4 MIPOL1 EPPIN ZSCAN30 PCDHA4 FAM241A ODF2L MCF2L2 ABCA9 XRCC2
AC008072.1 CYB5R4 ERVW-1 TEX9 TMEM182 RP11-307A17.2 DDHD1 MTRFR ATP9B KCNE4 PDE6A RP11-153M7.3 TCAF2 LINC02898 B4GALNT2 SPTLC3 TMC2 FGF13 SRD5A1 ADAM32 WHAMMP3 ADAMTSL3 ZNF519 REXO1L1P TPH2
RP11-169L17.3 EFCAB3 GLIPR1L2 SHISA9 IGFL4 HLA-L AP4S1 TRAPPC3L TMEM213 RP11-749H20.3 MPV17L GSTO2 KYNU POTEC KIAA1328 ALG11 N4BP2L2 MDM4 RP5-1000K24.2 FSIP2 EFCAB6 SLFN12L STK33 TEX35 ZDHHC15
CLLU1 ARHGAP28 C2orf92 PKD1L2 CRYBB2P1 ZBTB8B FOXL2NB TTC7B EYS OPRD1 EFCAB12 ASTN2 GALR1 ZNF280D CTD-2554C21.2 RP11-536C10.3 FCRL5 ATP10B MBD5 RP11-44F14.1 TRIM73 RP11-484L7.2 C2orf81 HTN3 KIR3DX1
SULT1B1 LCLAT1 YWHAQP5 ZNF621 MYLK3 PRDM5 XAF1 CFAP92 CA5B ZNF37BP PRDM7 SZT2 C4BPB GAB3 WDPCP GPR137C GNRHR2 RP11-74M13.4 ALPK1 HTRA4 HCAR1 CTC-281F24.3 ANKLE1 CCDC144A MYORG
ZNF793 FAM47E RP1-76C18.1 NPAP1 SCART1 KCNMB1 CYSLTR1 FTO SFT2D2 HNRNPA1P54 UNC80 C4orf36 RP11-10O17.1 DMAC2L FAM221A SLC14A2 RP11-646I6.3 OR7D2 ANKRD36BP2 PATE4 KLRD1 CATSPERB CDKL5 BLOC1S6 SULT1C5P
USP4 RASEF EFHC1 AC156455.2 ZNF382 CTD-2311M21.2 UGGT2 C12orf76 MORC4 TBC1D32 KIAA2012 ZNF891 C12orf60 ZNF527 ZNF713 RP11-87O11.1 TRBV21-1 ORC4 DRC8 PCDHB1 RGPD5 TCTN1 TMEM106B LRIG2 GRAMD4P3
SLC22A25 NEDD4 GLB1L3 ZNF667 CFAP54 CCSAP OR11A1 TMEM45A RPS6KA5 RP11-386I23.1 RP11-453N18.1 KLF8 F2RL3 ZNF568 HSD17B2 STRC OPHN1 CA5A UTS2B ARL17A CCDC90B RP11-15G8.1 SLC35E3 GSG1 MMS22L
RP11-226E21.4 PARP8 RP11-9J18.1 SAG RSPRY1 HINFP SNRPGP5 RAB2B EFCAB5 HYKK ZNF124 AC110926.4 ZNF442 PCDHGA8 P2RX5-TAX1BP3 RP11-286N22.8 CSPG4P12 RP11-157L3.11 RP11-526A4.1 ZNF445 ARHGAP15 RP11-551L14.4 CATIP CYP46A1 BMS1P17
SHC4 INSL6 SLC27A5 ANKRD20A3P CAPS2 PPP5D1P AGO3 RILPL1 CCDC38 DLEU1 RAD51D SFXN2 REL FAM227A GTF2IP7 IZUMO2 ASB18 CATSPERG RGSL1 GABPB2 TTC34 MORN3 LINC00680 C1orf167 ANKRD20A19P
ARID1B RP11-47I22.4 PAIP1P1 RP5-1063M23.3 SHPRH AMN1 AC000367.1 SMAD2 CROCCP3 TCEANC2 ANKRD36 USHBP1 RPL7P42 AP006285.1 AP006285.2 ZNF26 DNAJC10 GRM6 SMIM31 ALG10B CFAP221 AL354822.1 USP34 PAAF1 CATSPER2

Transcription factor: POU5F2 (POU domain class 5, transcription factor 2)
